Organism: Caenorhabditis elegans
Source: WormEnrichr library GO Biological Process AutoRIF
Set type: genes linked to the term through PubMed papers that mention both

Genes (9):
daf-18, pha-4, aak-2, sir-2.1, catp-6, gon-2, slcf-1, hsf-1, gem-1

Gene list: monocarboxylic acid metabolic process (GO:0032787)
